GO term: spongiotrophoblast layer developmental growth
Species: Mus musculus
Database: Gene Ontology annotations
Description: The increase in size or mass of the spongiotrophoblast layer of the placenta where the increase in size or mass contributes to the progression of that layer over time from its formation to its mature state.
Identifier: GO:0090214
Parent terms: is a developmental growth; part of spongiotrophoblast layer development
Child terms with annotated genes: spongiotrophoblast cell proliferation (2)
Aspect: biological process
Evidence codes: IMP mutant phenotype

Genes annotated directly (1):
- Plac1 (placental specific protein 1): acts upstream of or within, IMP PMID:22729990

Further genes annotated to more specific terms (2):
Igf2, Tex19.1
